# spindle cell sarcoma

Organism: Homo sapiens
Source: Rat Genome Database disease ontology annotations
Evidence codes: IAGP association of genotype and phenotype

A sarcoma that results in cells that are spindle-shaped. They are usually resistant to radiation therapy.

Genes annotated directly (2):
- NF2 (NF2, moesin-ezrin-radixin like (MERLIN) tumor suppressor): IAGP from ClinVar PMID:28890946
- TP53 (tumor protein p53): IAGP from ClinVar PMID:12826609

Identifier: DOID:4235
Synonyms: spindle cell sarcomas
Parent terms: is a sarcoma
